Assembly of the pre-replicative complex
Homo sapiens, miEAA, miRPathDB Reactome mature

microRNAs (15):
- hsa-miR-615-3p
- hsa-miR-99a-5p
- hsa-miR-200c-5p
- hsa-miR-423-3p
- hsa-miR-651-3p
- hsa-miR-193b-3p
- hsa-miR-100-5p
- hsa-miR-92a-3p
- hsa-miR-6729-5p
- hsa-miR-324-5p
- hsa-miR-186-5p
- hsa-miR-331-3p
- hsa-miR-4649-5p
- hsa-miR-34a-5p
- hsa-miR-653-5p
